Organism: Homo sapiens
Source: Enrichr library DisGeNET
Set type: genes associated with a disease
Resource: https://www.disgenet.org

Genes (115):
ACHE, INS, CSF2, MAPT, SLC30A4, TTK, CR1, STATH, IDE, AQP1, MIR146A, PICALM, AMFR, EPHA1, CYP46A1, PSEN1, CALHM1, PAXIP1, FANCD2, DAPK1, TPI1, ABCA7, DAOA, SLC2A4, PLCG2,
IGF2, F2, PPARG, GSK3B, TAS2R62P, IGF1, THOP1, A2M, PSEN2, ARC, VSNL1, INSR, APP, TFAM, IL1A, ACE, BIN1, MAOB, NPY, HFE, SORL1, CST3, MME, BCL2, CD2AP,
CIB1, PCDH11X, PLAU, EIF2S1, BACE1, TFF1, TF, BLMH, ABI3, LEP, IDUA, PYY, RPS27, NT5C3A, BRCA2, CASP3, IGF1R, MEFV, RELN, NUDT11, NOS3, CHRNB2, ABCA2, UBQLN1, ESR1,
SOD2, HLA-DRB5, BACE2, GAPDHS, ENO1, DHCR24, CLU, BDNF, HMOX1, LAMC2, C9orf72, TNF, NCSTN, MPEG1, MTHFR, DPYSL2, CYP2D6, ATP5F1A, PRNP, FAS, APBB2, CALM1, PLD3, CD33, VEGFA,
TREM2, CRH, MS4A4A, MPO, TPP1, IGFBP3, HTT, BCHE, APOE, TAS2R64P, SLC30A6, BAX, CHRNA7, IGF2R, IL1B

Gene list: Alzheimer Disease, Early Onset
